Organism: Homo sapiens
Source: Harmonizome dataset Pathway Commons Protein-Protein Interactions
Set type: interacting protein
Association: protein-protein associations from low-throughput or high-throughput protein-protein interaction data
Measurement: association by data aggregation

Genes (8):
BLNK, CD5, GRB2, LYN, PTPN6, SEMA4D, SYK, TAF1

Gene list: CD72
CD72 molecule.  (NCBI Entrez Gene Database, 971)
Link: http://www.ncbi.nlm.nih.gov/gene/971
